resistance to lovastatin
Schizosaccharomyces pombe, PomBase single-locus phenotype annotations

An increased chemical resistance phenotype observed in the vegetative growth phase of the life cycle in which cells grow in the presence of a higher concentration of lovastatin than normal.

Identifier: FYPO:0000075
Synonyms: resistance to lovastatin during vegetative growth; resistant to lovastatin
Parent terms: is a increased resistance to chemical during vegetative growth

Genes whose perturbation gives this phenotype (2):
- hmg1 (3-hydroxy-3-methylglutaryl-CoA reductase Hmg1): hmg1+ (wild_type, Overexpression, cell growth assay) PMID:8896278
- hcs1 (3-hydroxy-3-methylglutaryl-CoA synthase): hcs1+ (wild_type, Overexpression, cell growth assay) PMID:8896278
